# regulation of sodium ion transmembrane transporter activity

Organism: Homo sapiens
Source: miEAA, miRPathDB GO Biological process mature

microRNAs (3):
- hsa-miR-503-5p
- hsa-miR-16-5p
- hsa-miR-21-5p
